Gene set: PMC8143797-elife-62857-fig3-data2.xlsx-DEgenes SW872 CAMTA1 Vs subEV-Gene CAMTA1
Species: Homo sapiens
Database: Enrichr library Rummagene transcription factors
Study: PMC8143797
Set type: gene sets mined from supplementary tables of open-access papers
Resource: https://rummagene.com/

Genes (590):
AARD, ABCA3, ABCC4, ABHD8, ABL2, ABTB3, ACKR3, ACOT9, ACVR2B, ACYP2, ADAM22, ADAMTS15, ADAMTS6, ADRA2C, AGMAT, AGRN, AHI1, AHNAK, AHNAK2, AIFM3, AKAP12, AKAP13, AKAP8L, ALDOC, ALPL,
AMIGO3, AMOTL2, ANKMY2, ANKRD34A, ANO7, ANPEP, ANXA4, ANXA6, APOC1, APOE, ARHGAP9, ARID5B, ARL4C, ARMC5, ARMC9, ARMCX5-GPRASP2, AS3MT, ASPHD1, ASPNAT, ATP13A2, ATP1A3, ATP2A2, ATP9A, B4GAT1, BAIAP2L2,
BCOR, BEND6, BLVRB, BMF, BRI3, CADM3, CALB2, CALM1, CALM3, CAMK1G, CAMKMT, CAMTA1, CAPG, CAPN6, CARD19, CAST, CCDC92, CCN1, CCN2, CCNDBP1, CCNO, CD24, CD33, CD74, CD79B,
CDCP1, CDH2, CDH4, CDK5R2, CDS1, CEACAM1, CEACAM5, CEACAM6, CEACAM7, CEP250, CFB, CFP, CHAD, CHST11, CHST2, CKB, CKM, CKMT1A, CKMT1B, CLIC6, CLIP3, CLU, CMBL, CMC4, CNIH1,
CNNM1, CNTFR, CNTNAP1, CNTNAP3, CNTNAP3B, CNTNAP3C, COCH, COL12A1, COL7A1, COL8A2, COL9A3, COLEC11, COLEC12, CORO2B, CORO7, CPE, CPNE7, CPVL, CRACR2A, CRMP1, CT45A1, CT45A10, CT45A2, CT45A3, CT45A5,
CT45A6, CT45A7, CT45A8, CT45A9, CTSZ, CUX2, CXCL14, CYBRD1, CYP26A1, CYRIA, CYSLTR2, DAPK1, DBNDD1, DDT, DDTL, DDX24, DDX25, DENND2A, DENND5B, DHRS4, DHRS4L1, DHRS4L2, DMTN, DNAH8, DNM1,
DOCK4, DOCK9, DPP7, DPYSL2, DPYSL3, DSP, DUSP15, DYNC1H1, DYNLL1, DYSF, ECSCR, EDN1, EEF1A2, EGFR, EHD3, ELF3, ELFN1, ELMO1, ELOVL2, ELOVL4, ENC1, ENPP2, EP300, EP400, EPB41L3,
EPDR1, EPHB2, ESYT1, ESYT2, EZR, FABP6, FAM193B, FAM20C, FAR2, FAT1, FBLN5, FBXO2, FCRLA, FEZ1, FHDC1, FHL2, FHOD3, FKBP14, FLNB, FOSL2, FOXK1, FPGT-TNNI3K, FTH1, FTL, FUCA2,
FXYD6, FXYD6P3, GAB3, GALK2, GALNT14, GDF5, GFPT2, GNG7, GON4L, GPNMB, GPRASP2, GPRC5A, GPT, GPX7, GREB1, GSR, GZF1, GZMM, HACD4, HAGHL, HAND1, HEG1, HES6, HEXB, HIP1,
HIPK2, HIVEP1, HLA-DMB, HLA-DRA, HMGA2, HMOX1, HOXA1, HOXC12, HPSE, HSF4, HSPB8, HTR2B, HUWE1, ID1, ID3, IDS, IFI27, IFI27L1, IFI27L2, IFI30, IFIT2, IFITM1, IFITM2, IFITM3, IFT172,
IL10RB, IL2RB, IL4I1, IMPDH1, INPP5E, IQSEC1, IRAG1, ITGA1, ITGB3, JPH4, KAT2B, KBTBD11, KCNIP1, KDR, KHDC4, KIAA0408, KIF5A, KLC2, KLF6, KMT2A, KRT15, KRT80, KRT81, LAMA5, LBP,
LDB2, LGI3, LPCAT4, LPIN2, LPL, LPXN, LRIG1, LRRC15, LRRN2, LUZP1, LY6G5B, LYNX1, LYNX1-SLURP2, LYPD1, LZTS3, MACF1, MAFB, MAGEA1, MAGEA10, MAGEA11, MAGEA12, MAGEA2, MAGEA2B, MAGEA3, MAGEA4,
MAGEA6, MAGEA8, MAGEA9, MAGEA9B, MAGEC2, MAGED2, MAGEE1, MAGEE2, MAGEL2, MAMDC2, MAN2C1, MAP1A, MAP1B, MAP2K4, MAP6, MAST1, MAT1A, MB21D2, MC1R, MCF2L, MDN1, MED28, MFAP4, MICAL3, MICOS10-NBL1,
MIDEAS, MLLT11, MLST8, MMP2, MMP25, MOAP1, MR1, MRPL52, MS4A15, MS4A6A, MS4A6E, MSTO1, MT-ND1, MT-ND5, MT-ND6, MTSS1, MUC5AC, MYH10, MYH9, NACC2, NAIP, NAP1L2, NAV2, NBEAL2, NBL1,
NDUFS1, NEFH, NEFL, NEFM, NEGR1, NEK9, NEURL4, NFASC, NGFR, NID1, NMT1, NOP56, NOS1, NOTCH2, NPPB, NRBP2, NTSR1, NUDT14, OLFML2A, OOEP, P2RX4, PAK3, PALM3, PARN, PCSK9,
PDE6B, PDGFC, PDGFRL, PDLIM3, PDLIM5, PDP1, PDZD7, PDZRN3, PEG3, PFKP, PFN1, PGAM2, PHOSPHO1, PHYH, PIF1, PIK3CB, PITRM1, PKP2, PLA2R1, PLCXD1, PLEC, PLK2, PLPP5, PLTP, PLXNB1,
PMVK, PNMA1, PNMA3, PPARGC1B, PPIC, PPL, PPP1R16B, PPP1R3B, PPP3CA, PRCP, PRDM1, PREPL, PRICKLE1, PRICKLE3, PRKAG1, PRKCB, PRKDC, PRND, PROCR, PRR7, PRRC2C, PSG1, PSG3, PSG4, PSG6,
PSG7, PSG8, PSG9, PTCH2, PTGER2, PTPN14, PTPRJ, PTPRN, PXDN, PYCARD, PYGB, PYGL, RAB30, RAD51D, RALGPS1, RAMP2, RARRES1, RARRES2, RASAL3, RASGRP2, REEP1, REEP2, RENBP, RGS4, RIC1,
RNF145, RRAGD, RTN4RL1, RWDD2A, S100B, SACK1H, SANBR, SCAPER, SCN1B, SCN4B, SCN8A, SDCBP, SDK1, SDR16C5, SDR42E1, SEC16B, SEL1L3, SEMA5A, SERPINB9, SH3BP4, SH3PXD2B, SH3RF2, SHE, SIGLEC6, SIPA1L2,
SLC23A2, SLC25A28, SLC25A48, SLC27A5, SLC2A4, SLC45A2, SLC6A12, SLC6A6, SLC7A10, SLC7A8, SLC9A3, SLC9A7, SLIT2, SMARCA1, SMPDL3B, SNAP25, SNCAIP, SNRPN, SNURF, SON, SOX17, SPCS1, SPCS3, SPEN, SPTAN1,
SPTBN1, SRGN, SRRM1, SRRM2, ST6GAL1, STARD13, STK36, STK39, STMN3, STRA6, SULF2, SV2C, SYNC, SYNGR2, SYP, SYPL2, SYT17, SYT2, SYT7, SZT2, TACC2, TBC1D4, TBXA2R, TFPT, THBS1,
TLCD1, TM7SF2, TMC6, TMED10, TMEM119, TMEM131L, TMEM151A, TMEM158, TMEM255A, TMEM35B, TMOD2, TMSB15A, TMSB4X, TNFRSF11A, TNNI3K, TOMM7, TPPP, TPT1, TPT1P8, TRAF3IP3, TRAM2, TRIM36, TRIO, TRNP1, TRO,
TRRAP, TSC22D1, TSHZ2, TSPAN18, TTC19, TTYH3, TUB, TUBB3, TUSC3, TXNDC12, TXNDC16, TYRP1, UBE2QL1, UBR4, UGCG, UNC5CL, USP2, USP22, VAMP1, VAMP8, VCAN, VGF, VIPR1, VLDLR, VWA7,
WFDC1, WNT7B, WNT9A, XYLT1, YJEFN3, YY1AP1, ZCRB1, ZKSCAN7, ZMIZ1, ZMIZ2, ZNF219, ZNF467, ZNF521, ZNF524, ZNF852
